chaperones
Homo sapiens, Harmonizome dataset GeneRIF Biological Term Annotations

Set type: biological term
Association: gene-biological term associations from literature-supported statements describing functions of genes
Measurement: association by literature curation

Genes (105):
HSP90AA2P, HSPA1A, TLR4, PRMT1, ASF1B, HSPH1, ERBB2, MCL1, BCL2, GBA1, PDIA3, CDC37, DNAJB2, SRPK1, TOMM70, HSP90B1, CRELD2, RBBP4, PRMT3, TGFB1, PCBP2, PARK7, ATP2A2, KCNH2, TOMM20,
PCBP1, HFE, DNAJA1, PABPN1, ABCB1, RHO, ADRB1, AHSG, ASGR1, MGAT5, VEGFA, HSP90AA1, DNAJB1, ALOX12B, APP, AGTR1, HP, AVPR2, PTBP1, LYZ, HSPA4, RBP4, TARDBP, MARCKS, ERO1A,
TP53, GLB1, HSP90AB1, TAP2, LYRM4, HIF1A, FXN, EGFR, CSDE1, HSPBP1, PSMG1, CFTR, NMT1, IAPP, CRYAA, ADAMTS9, STUB1, CRYGD, MIS12, ADORA2A, OPRD1, PSMG2, SUGT1, SMAD3, AGO2,
ASF1A, SKP1, MYO5A, AIPL1, TSNAX, AGXT, ABCB4, GPSM3, SNCA, CRYAB, HSPA8, APOB, TSN, CRYBB2, HSPA5, DNAJA2, LPL, GOLGA2, UMOD, STIM1, NEWENTRY, MIR17, CBS, PRKCB, CANX,
LCN2, DNAJA3, MC4R, SCG5, STK11
